Phenotype: reduced male fertility
Species: Rattus norvegicus
Database: Rat Genome Database, Mammalian Phenotype annotations
Description: reduced physiological ability of a male organism to produce live offspring
Identifier: MP:0001922
Synonyms: male subfertility
Parent terms: is a reduced fertility; is a abnormal male reproductive system physiology

Genes whose perturbation gives this phenotype (2):
- Bckdk (branched chain ketoacid dehydrogenase kinase): PMID:27472223
- Nkx3-1 (NK3 homeobox 1): PMID:33368416
